Impaired BRCA2 binding to RAD51
Homo sapiens, Harmonizome dataset Reactome Pathways 2024

Link: https://reactome.org/PathwayBrowser/#/R-HSA-9709570
Set type: pathway
Association: protein-pathway associations from curated pathways
Measurement: association by literature curation

Genes (35):
- TOP3A (DNA topoisomerase III alpha)
- RAD51 (RAD51 recombinase)
- RPA2 (replication protein A2)
- SEM1 (SEM1 26S proteasome subunit)
- BRCA1 (BRCA1 DNA repair associated)
- RAD17 (RAD17 checkpoint clamp loader component)
- BRCA2 (BRCA2 DNA repair associated)
- TOPBP1 (DNA topoisomerase II binding protein 1)
- BLM (BLM RecQ like helicase)
- WRN (WRN RecQ like helicase)
- RAD1 (RAD1 checkpoint DNA exonuclease)
- NBN (nibrin)
- BARD1 (BRCA1 associated RING domain 1)
- ATM (ATM serine/threonine kinase)
- DNA2 (DNA replication helicase/nuclease 2)
- RAD50 (RAD50 double strand break repair protein)
- RMI1 (RecQ mediated genome instability 1)
- RHNO1 (RAD9-HUS1-RAD1 interacting nuclear orphan 1)
- ATRIP (ATR interacting protein)
- RFC2 (replication factor C subunit 2)
- RPA3 (replication protein A3)
- ATR (ATR checkpoint kinase)
- RFC4 (replication factor C subunit 4)
- RAD9A (RAD9 checkpoint clamp component A)
- RFC3 (replication factor C subunit 3)
- RAD9B (RAD9 checkpoint clamp component B)
- RPA1 (replication protein A1)
- HUS1 (HUS1 checkpoint clamp component)
- RMI2 (RecQ mediated genome instability 2)
- RFC5 (replication factor C subunit 5)
- MRE11 (MRE11 double strand break repair nuclease)
- EXO1 (exonuclease 1)
- RBBP8 (RB binding protein 8, endonuclease)
- BRIP1 (BRCA1 interacting DNA helicase 1)
- KAT5 (lysine acetyltransferase 5)
